# WAY-297621

Organism: Homo sapiens
Source: Probes & Drugs

Targets (7):
- ALDH1A1 (aldehyde dehydrogenase 1 family member A1): biochemical pActivity 4.4
- AMPC: biochemical pActivity 5.75
- GAA (alpha glucosidase): biochemical pActivity 4.45
- HTT (huntingtin): biochemical pActivity 4.75
- LMNA (lamin A/C): biochemical pActivity 4.7
- MAPK1 (mitogen-activated protein kinase 1): biochemical pActivity 4.4
- MAPT (microtubule associated protein tau): biochemical pActivity 4.75
